Organism: Homo sapiens
Source: Enrichr library BioPlex 2017
Set type: proteins that physically interact with the named protein or belong to its complex
Resource: http://bioplex.hms.harvard.edu/

Genes (14):
XRCC3, TUBB8, PRKD2, TUBB2B, TPSAB1, TUBA1A, ACOT9, SEL1L, PC, TUBA1C, TUBB2A, TUBB3, GALNS, TUBB4A

Gene list: TPSB2
